# congenital stationary night blindness 1G

Organism: Rattus norvegicus
Source: Rat Genome Database disease ontology annotations
Evidence codes: ISO sequence orthology

A congenital stationary night blindness characterized by autosomal recessive inheritance that has material basis in homozygous mutation in the GNAT1 gene on chromosome 3p21.

Genes annotated directly (1):
- Gnat1 (G protein subunit alpha transducin 1): ISO from OMIM; ISO from ClinVar PMID:11095744

Identifier: DOID:0110714
Synonyms: congenital stationary night blindness type 1G; CSNB1G
Parent terms: is a congenital stationary night blindness; is a autosomal recessive disease
